# mRNA processing (GO:0006397)

Organism: Mus musculus
Source: miEAA, GO Annotations indirect mature

microRNAs (49):
mmu-miR-298-5p mmu-miR-15a-5p mmu-miR-302c-3p mmu-miR-758-3p mmu-miR-199a-3p mmu-miR-370-3p mmu-miR-340-5p mmu-miR-466i-3p mmu-miR-362-5p mmu-miR-3087-3p mmu-miR-329-3p mmu-miR-124-3p mmu-miR-706 mmu-miR-3572-3p mmu-let-7b-5p mmu-miR-3065-5p mmu-miR-324-3p mmu-miR-200a-3p mmu-miR-466l-5p mmu-miR-342-5p mmu-miR-425-5p mmu-miR-713 mmu-miR-466d-5p mmu-miR-466k mmu-miR-741-3p
mmu-miR-466f-3p mmu-miR-30e-5p mmu-miR-17-5p mmu-miR-672-5p mmu-miR-5101 mmu-miR-511-5p mmu-miR-466i-5p mmu-miR-199b-3p mmu-miR-532-5p mmu-miR-141-3p mmu-miR-190a-5p mmu-miR-467f mmu-miR-5114 mmu-miR-297a-5p mmu-miR-3074-5p mmu-miR-26a-5p mmu-miR-501-5p mmu-miR-709 mmu-miR-743b-3p mmu-miR-203-3p mmu-miR-181a-5p mmu-miR-743a-3p mmu-miR-338-3p mmu-miR-362-3p
